Organism: Homo sapiens
Source: Harmonizome
Phenotype-causing gene mutations of human phenotypes from disease knowledgebases

COL11A1, LMNA, PCNT, TBCE, ZMPSTE24 (thin clavicles; Abnormally reduced diameter (cross section) of the clavicles. (Human Phenotype Ontology, HP_0006645))
MYD88 (cryoglobulinemia; A condition characterized by the presence of cryoglobulins in the blood. Cryoglobulins are abnormal proteins that precipitate within the microvasculature on exposure to cold; microvasculature effects of cryoglobulinemia may result in restricted tissue blood flow, tissue hypoxia, and tissue necrosis. --2004 (Experimental Factor Ontology, EFO_0005846))
MAFB (ankle swelling)
WNT10A (narrow nail; Decreased width of nail. (Human Phenotype Ontology, HP_0011313))
TSC1, TSC2 (subungual fibromas; The presence of fibromata beneath finger or toenails. (Human Phenotype Ontology, HP_0009724))
LMBR1 (peromelia; The distal parts of the limbs are missing leading to a stump formation. (Human Phenotype Ontology, HP_0009828))
F5, PPARG, PPP1R3A, STOX1 (preeclampsia; A hypertension occurring during pregnancy characterized by large amounts of protein in the urine (proteinuria) and edema, usually by the last trimester of pregnancy. (Human Disease Ontology, DOID_10591))
MAFB, MMP2 (metatarsal osteolysis; Osteolysis involving metatarsal bones. (Human Phenotype Ontology, HP_0001473))
FGFR3 (lumbar kyphosis in infancy)
HOXA13 (longitudinal vaginal septum; The presence of a longitudinal vaginal septum, thereby creating a vaginal duplication. (Human Phenotype Ontology, HP_0008740))
CLCN1 (myotonia with warm-up phenomenon; Myotonia that occurs after a period of rest and decreases with continuing exercise. (Human Phenotype Ontology, HP_0003740))
ACADS, ETFA, ETFB, ETFDH, ETHE1, POLG (ethylmalonic aciduria; An increased concentration of ethylmalonic acid in the urine. (Human Phenotype Ontology, HP_0003219))
PCCA, PCCB, SLC2A2, SLC39A4, TGFB1 (poor appetite)
PTCH1, TGIF1 (semilobar holoprosencephaly; A type of holoprosencephaly in which the left and right frontal and parietal lobes are fused and the interhemispheric fissure is only present posteriorly. (Human Phenotype Ontology, HP_0002507))
NF2 (unilateral vestibular schwannoma; A unilateral vestibular Schwannoma (acoustic neurinoma). (Human Phenotype Ontology, HP_0009590))
AMACR, HSD3B7, VIPAS39, VPS33B (giant cell hepatitis)
ACVR1, NT5E (ectopic ossification; Formation of abnormal, extraskeletal bony tissue, i.e., the presence of bone in soft tissue where bone normally does not exist. (Human Phenotype Ontology, HP_0011986))
COL11A1, COL2A1, DYM, GUSB, PCYT1A (narrow greater sacrosciatic notches; A narrowing of the sacrosciatic notch, i.e., the deep indentation in the posterior border of the hip bone at the point of union of the ilium and ischium. (Human Phenotype Ontology, HP_0003375))
IL7R, PTPRC, RAG1, RAG2 (severe t lymphocytopenia; A severe form of T lymphocytopenia in which the count of T cells is very low or absent. (Human Phenotype Ontology, HP_0005379))
DKC1, DSP, FERMT1, PQBP1 (phimosis)
IFT43, IHH (broad nail; Increased width of nail. (Human Phenotype Ontology, HP_0001821))
TBXAS1 (hyperostosis cranialis interna; Bony overgrowth of the internal (endosteal) surface of the calvaria and the base of skull. (Human Phenotype Ontology, HP_0005890))
EYA1 (branchial cyst; A branchial cyst is a remnant of embryonic development resulting from a failure of obliteration of a branchial cleft and consists of a subcutaneous cystic mass. Cysts are located anterior or posterior to the ear or in the submandibular region. (Human Phenotype Ontology, HP_0009796))
CC2D1A, FOXP2 (incomprehensible speech)
MAFB, MMP2 (metacarpal osteolysis)
BTK (enteroviral hepatitis)
CISD2 (gastric ulcer; A peptic ulcer of the gastric mucosa. (BRENDA Tissue and Enzyme Source Ontology, BTO_0002990))
NGF, RAB7A, SPTLC1 (autoamputation (feet))
SALL4 (palpebral fissure narrowing on adduction)
BMPER, DIS3L2 (nephrogenic rest; Abnormally persistent clusters of embryonal cells, representing microscopic malformations (dysplasias) of the developing kidney. (Human Phenotype Ontology, HP_0100880))

Collection: HPO Gene-Disease Associations
